Organism: Canis lupus familiaris
Source: Gene Ontology annotations
Aspect: molecular function
Evidence codes: IBA biological aspect of ancestor; IEA electronic annotation

Genes annotated directly (2):
- PCCB: enables, IEA; IBA
- PCCA: enables, IEA; IBA

GO term: propionyl-CoA carboxylase activity
Catalysis of the reaction: ATP + propanoyl-CoA + HCO3- = ADP + phosphate + (S)-methylmalonyl-CoA.
Identifier: GO:0004658
Parent terms: is a CoA carboxylase activity
